Curated Gene Ontology annotations of one organism
Evidence codes: IDA direct assay; IGI genetic interaction; ISS sequence or structural similarity; TAS traceable author statement

mitochondrial inner membrane (cellular component, GO:0005743)
- cob (Cytochrome b): located in, ISS

GTPase activity (molecular function, GO:0003924)
- O94128 (Tubulin alpha chain): enables, ISS

MAP kinase activity (molecular function, GO:0004707)
- mlt2 (Mitogen-activated protein kinase): enables, TAS PMID:16610742

efflux transmembrane transporter activity (molecular function, GO:0015562)
- Mfs1 (Major facilitator superfamily (MFS) profile domain-containing protein): enables, IDA PMID:25627815

succinate dehydrogenase (quinone) activity (molecular function, GO:0008177)
- SDH2 (Succinate dehydrogenase [ubiquinone] iron-sulfur subunit, mitochondrial): enables, TAS PMID:26092798

effector-mediated perturbation of host process by symbiont (biological process, GO:0140418)
- A0A2K9YVY7 (AvrStb6): involved in, IGI with UniProtKB:A0A1D5VHV3 PMID:29434355

Organism: Zymoseptoria tritici
